GO term: lanosterol synthase activity
Species: Macaca mulatta
Database: Gene Ontology annotations
Description: Catalysis of the reaction: (S)-2,3-epoxysqualene = lanosterol. This is a cyclization reaction that forms the sterol nucleus.
Identifier: GO:0000250
Synonyms: 2,3-epoxysqualene-lanosterol cyclase activity; OSC; oxidosqualene-lanosterol cyclase activity; oxidosqualene:lanosterol cyclase activity
Parent terms: is a oxidosqualene cyclase activity
Aspect: molecular function
Evidence codes: IBA biological aspect of ancestor; IEA electronic annotation

Genes annotated directly (1):
- LSS (lanosterol synthase): enables, IBA; IEA
